microRNA set: ESRP1
Species: Homo sapiens
Database: miEAA, NPInter mature

microRNAs (6):
- hsa-miR-16-1-3p
- hsa-miR-503-3p
- hsa-miR-15b-5p
- hsa-miR-497-3p
- hsa-miR-195-3p
- hsa-miR-424-5p
